Disease: Greig cephalopolysyndactyly syndrome
Species: Drosophila melanogaster
Database: Alliance of Genome Resources disease annotations
Description: An acrocephalosyndactylia that has material basis in mutation in the GLI3 gene which results in abnormal development located in limb, located in head, located in face.
Identifier: DOID:14761
Synonyms: cephalopolysyndactyly syndrome; GCPS; Greig cephalopolysyndactyly (GCPS) syndrome; Greig syndrome; polysyndactyly with peculiar skull shape; polysyndactyly with peculiars skull shape
Parent terms: is a autosomal dominant disease; is a acrocephalosyndactylia; is a syndrome
Evidence codes: IEA electronic annotation

Associated genes (1):
- ci (cubitus interruptus): implicated via orthology, IEA based on GLI3 (Hsa), Gli3 (Mmu)
